microRNA set: Regulation of Apoptosis by Parathyroid Hormone-related Protein
Species: Homo sapiens
Database: miEAA, miRPathDB WikiPathways mature

microRNAs (51):
- hsa-miR-139-5p
- hsa-miR-630
- hsa-miR-135a-5p
- hsa-miR-1910-5p
- hsa-miR-378a-3p
- hsa-miR-34a-3p
- hsa-miR-7-5p
- hsa-miR-133a-3p
- hsa-miR-361-3p
- hsa-miR-33b-5p
- hsa-miR-126-3p
- hsa-miR-34a-5p
- hsa-miR-196b-5p
- hsa-miR-224-5p
- hsa-miR-451a
- hsa-miR-4677-3p
- hsa-miR-195-5p
- hsa-miR-15b-5p
- hsa-miR-148a-3p
- hsa-miR-4691-3p
- hsa-miR-125a-5p
- hsa-miR-548au-3p
- hsa-miR-3689a-5p
- hsa-miR-34c-5p
- hsa-miR-3689f
- hsa-miR-449a
- hsa-miR-29c-3p
- hsa-miR-429
- hsa-miR-494-3p
- hsa-miR-92a-1-5p
- hsa-miR-16-2-3p
- hsa-miR-125b-5p
- hsa-miR-206
- hsa-miR-3689e
- hsa-miR-133b
- hsa-miR-143-3p
- hsa-miR-744-5p
- hsa-miR-29a-3p
- hsa-miR-34b-5p
- hsa-miR-26a-5p
- hsa-miR-184
- hsa-miR-365a-3p
- hsa-miR-4689
- hsa-miR-153-3p
- hsa-miR-29b-3p
- hsa-miR-512-5p
- hsa-miR-708-5p
- hsa-miR-3689b-5p
- hsa-miR-129-2-3p
- hsa-miR-214-3p
- hsa-miR-195-3p
